Kinase: PIM1 (Pim-1 proto-oncogene, serine/threonine kinase)
Organism: Homo sapiens
Source: KEA3, HIPPIE library
Content: binding partners from HIPPIE

Interacting proteins (68):
- ABCB1 (ATP binding cassette subfamily B member 1)
- ABCG2 (ATP binding cassette subfamily G member 2 (JR blood group))
- APP (amyloid beta precursor protein)
- BAD (BCL2 associated agonist of cell death)
- BANP (BTG3 associated nuclear protein)
- BEND7 (BEN domain containing 7)
- BMX (BMX non-receptor tyrosine kinase)
- CBX1 (chromobox 1)
- CBX3 (chromobox 3)
- CD40 (CD40 molecule)
- CDC20 (cell division cycle 20)
- CDC25A (cell division cycle 25A)
- CDC25C (cell division cycle 25C)
- CDC34 (cell division cycle 34, ubiquitin conjugating enzyme)
- CDKN1A (cyclin dependent kinase inhibitor 1A)
- CDKN1B (cyclin dependent kinase inhibitor 1B)
- DAPK1 (death associated protein kinase 1)
- DCAF4 (DDB1 and CUL4 associated factor 4)
- DCP1A (decapping mRNA 1A)
- DCP1B (decapping mRNA 1B)
- DDX6 (DEAD-box helicase 6)
- EDC3 (enhancer of mRNA decapping 3)
- EGFR (epidermal growth factor receptor)
- ELAVL1 (ELAV like RNA binding protein 1)
- EPHA3 (EPH receptor A3)
- FBXO7 (F-box protein 7)
- FH (fumarate hydratase)
- FLT3 (fms related receptor tyrosine kinase 3)
- FOXO3 (forkhead box O3)
- FOXP3 (forkhead box P3)
- FXR2 (FMR1 autosomal homolog 2)
- FZR1 (fizzy and cell division cycle 20 related 1)
- HENMT1 (HEN methyltransferase 1)
- HEXIM2 (HEXIM P-TEFb complex subunit 2)
- HSP90AA1 (heat shock protein 90 alpha family class A member 1)
- HSP90AB1 (heat shock protein 90 alpha family class B member 1)
- HSPA4 (heat shock protein family A (Hsp70) member 4)
- MARK3 (microtubule affinity regulating kinase 3)
- MAX (MYC associated transcriptional regulator X)
- MDM2 (MDM2 proto-oncogene)
- MYC (MYC proto-oncogene, bHLH transcription factor)
- NFATC1 (nuclear factor of activated T cells 1)
- NUMA1 (nuclear mitotic apparatus protein 1)
- PIAS1 (protein inhibitor of activated STAT 1)
- PIAS3 (protein inhibitor of activated STAT 3)
- PIM1 (Pim-1 proto-oncogene, serine/threonine kinase)
- PIN1 (peptidylprolyl cis/trans isomerase, NIMA-interacting 1)
- PPP2CA (protein phosphatase 2 catalytic subunit alpha)
- PPP2R5B (protein phosphatase 2 regulatory subunit B'beta)
- PPP2R5E (protein phosphatase 2 regulatory subunit B'epsilon)
- PRKACA (protein kinase cAMP-activated catalytic subunit alpha)
- PRKCA (protein kinase C alpha)
- PTPA (protein phosphatase 2 phosphatase activator)
- PTPRO (protein tyrosine phosphatase receptor type O)
- RPS19 (ribosomal protein S19)
- SENP1 (SUMO specific peptidase 1)
- SHMT1 (serine hydroxymethyltransferase 1)
- SKP2 (S-phase kinase associated protein 2)
- SND1 (staphylococcal nuclease and tudor domain containing 1)
- SNX6 (sorting nexin 6)
- SOCS3 (suppressor of cytokine signaling 3)
- STAT1 (signal transducer and activator of transcription 1)
- STAT2 (signal transducer and activator of transcription 2)
- STAT3 (signal transducer and activator of transcription 3)
- STAT5A (signal transducer and activator of transcription 5A)
- TFPT (TCF3 fusion partner)
- UBE2I (ubiquitin conjugating enzyme E2 I)
- ZBTB1 (zinc finger and BTB domain containing 1)
